Organism: Caenorhabditis elegans
Source: Alliance of Genome Resources disease annotations
Evidence codes: IEA electronic annotation; IMP mutant phenotype

Associated genes (7):
- jmjd-1.2 (JmjC domain-containing protein;Lysine-specific demethylase 7 homolog): implicated, IMP (tm3713) PMID:28126843
- lin-2 (Protein lin-2): implicated via orthology, IEA based on CASK (Dme)
- rab-39 (Ras-related protein rab-39): implicated via orthology, IEA based on Rab39b (Mmu)
- taf-1 (Bromo domain-containing protein;Transcription initiation factor TFIID subunit 1): implicated via orthology, IEA based on TAF1 (Hsa)
- eel-1 (HECT-type E3 ubiquitin transferase): implicated, IMP (zu462) PMID:28445732; IMP (ok1575) PMID:28445732
- let-504 (NF-kappa-B-activating protein C-terminal domain-containing protein): implicated via orthology, IEA based on NKAP (Hsa)
- vha-20 (Renin receptor-like C-terminal transmembrane spanning segment domain-containing protein): implicated via orthology, IEA based on ATP6AP2 (Dme)

Further genes annotated to more specific terms (57):
prps-1, ubc-1, lgc-52, thoc-2, xnp-1, T04C9.1, exc-5, wnk-1, Y6B3B.9, rbr-2, rpl-10L, vab-23, hrpf-2, T24B8.7, eif-2gamma, glc-1, T14B4.3, aps-1, lgc-58, kin-20, avr-15, unc-30, kin-19, pqbp-1.1, cul-4,
hst-6, lgc-39, glc-2, glc-3, laf-1, ard-1, cnk-1, C47E8.4, pola-1, ppfr-4, bris-1, lgc-42, lgc-51, ZK930.2, nhx-5, glc-4, dpy-22, lgc-57, glr-2, jmjd-1.1, dhhc-2, W04G3.5, lgc-55, glr-3, nono-1,
scc-3, avr-14, glr-1, vbh-1, smg-4, lgc-41, clh-5

Disease: syndromic X-linked intellectual disability
A syndromic intellectual disability characterized by an X-linked inheritance pattern.
Identifier: DOID:0060309
Synonyms: syndromic X-linked mental retardation
Parent terms: is a syndromic intellectual disability; is a X-Linked Intellectual Developmental Disorders
Child terms with annotated genes: Arts syndrome (3); Armfield syndrome (1); Renpenning syndrome (1); syndromic X-linked intellectual disability 5 (1); MEHMO syndrome (1); Prieto syndrome (1); syndromic X-linked intellectual disability Hedera type (2); syndromic X-linked intellectual disability Najm type (4); syndromic X-linked intellectual disability Claes-Jensen type (1); syndromic X-linked intellectual disability type 10 (1); syndromic X-linked intellectual disability Turner type (1); syndromic X-linked intellectual disability Siderius type (2); Wilson-Turner syndrome (1); Wieacker-Wolff syndrome (2); corpus callosum agenesis-intellectual disability-coloboma-micrognathia syndrome (1); syndromic X-linked intellectual disability 34 (1); syndromic X-linked intellectual disability Nascimento type (1); syndromic X-linked intellectual disability 14 (1); syndromic X-linked intellectual disability Cabezas type (1); syndromic X-linked intellectual disability 94 (3); syndromic X-linked intellectual disability Raymond type (1); Christianson syndrome (1); female-restricted Wieacker-Wolff syndrome (2); syndromic X-linked intellectual disability Pilorge type (14); syndromic X-linked intellectual developmental disorder Bain type (1); X-linked neurodevelopmental disorder with poor or absent speech and behavioral abnormalities (1); syndromic X-linked intellectual developmental disorder, Snijders Blok type (2); syndromic X-linked mental retardation 35 (1); syndromic X-linked mental retardation Hough type (1); Billuart-type X-linked syndromic intellectual developmental disorder (1); X-linked intellectual disability-hypotonic facies syndrome-1 (1); syndromic X-linked intellectual disorder Lujan-Fryns-type (1); Van Esch-O'Driscoll syndrome (1); Paganini-Miozzo syndrome (1); X-linked intellectual developmental disorder 108 (1); Mullegama-Klein-Martinez syndrome (1); female-restricted syndromic X-linked intellectual disability 99 (1); X-linked intellectual disability-short stature-overweight syndrome (1); Raynaud-Claes syndrome (1); X-linked Aarskog syndrome (1)
